GO term: matrix side of mitochondrial inner membrane
Species: Aspergillus nidulans FGSC A4
Database: Gene Ontology annotations
Description: The leaflet of a mitochondrial inner membrane that faces the matrix, including any protein embedded in, attached to, or peripherally associated with it.
Identifier: GO:0099617
Parent terms: is a lumenal side of membrane; part of mitochondrial inner membrane
Aspect: cellular component
Evidence codes: IEA electronic annotation

Genes annotated directly (1):
- ANIA_04388 (ubiquinol--cytochrome-c reductase subunit 7): located in, IEA
